# MFE-319

Organism: Homo sapiens
Source: Enrichr library DepMap CRISPR GeneDependency CellLines 2023
Set type: genes whose CRISPR knockout reduces the fitness of a cancer cell line
Resource: https://depmap.org/

Genes (398):
ABCD3, ABHD15, AHR, AKIRIN1, ALKBH5, ANKRD65, AP1G2, APC, AQP7, ARHGDIA, ARHGEF5, ARID2, ARMC10, ARMC5, ARMH3, ASB3, ASB6, ASCC3, ATP23, ATP5MC1, ATXN7L3B, BAP1, BARD1, BCAP31, BCAS3,
BCDIN3D, BET1, BIRC6, BMF, BNIP3, BRCA1, BRCA2, BRD2, BRK1, BTBD7, C17orf58, C1orf226, CA5A, CACNB3, CARM1, CCDC137, CCDC88B, CCNE1, CD276, CEACAM6, CEBPD, CEP131, CEPT1, CHCHD3, CHKA,
CIAO2A, CIT, CITED4, CKS2, CLCC1, CLK2, CNIH4, CNOT11, COG4, COIL, COMMD8, COMTD1, COQ2, CORO6, COX11, COX5B, CPAMD8, CPT2, CRAMP1, CRK, CS, CTBP2, CTXN1, DAP, DDN,
DDX19A, DERL2, DESI1, DIAPH1, DICER1, DIDO1, DIP2B, DIPK1A, DPM2, DPY30, DROSHA, DUSP19, EGFR, EIF3L, EIF4H, ELMO2, EMC1, EMC4, ENSA, EP300, EPOP, ERBB2, EXOC4, EXOC8, F2R,
F3, FAAP20, FAF2, FAM219A, FAM50A, FAM89B, FAR2, FBLIM1, FBXL8, FEM1B, FERMT2, FKBP1A, FLII, FOXO3, FZD9, GATAD2A, GATD3, GGCX, GLIPR1L1, GNAQ, GOLGA6B, GOLGA8M, GOLGA8R, GOT2, GPX8,
GZMA, H1-2, H1-4, H2AC25, H2AC7, H2AC8, H2BC26, H3C4, HAP1, HAX1, HBS1L, HES7, HEXIM1, HMGN1, HNF1B, HNRNPA1L2, HNRNPD, HOXA11, HOXB5, HOXC10, HOXC5, HOXD13, HSD17B12, HSPA14, HSPA6,
HYDIN, IER3IP1, INHBE, IRX3, ISYNA1, ITGAV, JPH4, JTB, KIAA1143, KIAA2013, KMT2A, KMT5B, KRAS, KRT33A, KRTAP10-9, KRTAP4-3, KRTAP9-6, LACTB, LAMTOR4, LARP1, LARP6, LENG1, LENG8, LIMD2, LLPH,
LMNA, LMNB1, LSM12, LUC7L2, MANF, MAP3K11, MARCHF5, MDM2, MECOM, MED10, MED13L, MED15, MED19, MED24, MEX3A, MFSD1, MIB1, MICOS10, MIMS1, MKRN1, MORC3, MPV17L2, MRPS28, MT1X, MT2A,
MUS81, MYB, NAF1, NAGK, NAGLU, NAMPT, NCKAP1, NDUFA12, NDUFA5, NDUFB4, NFATC2IP, NFKBIE, NISCH, NSRP1, NUDT17, NUFIP2, NUTM2A, OR1E2, OR2T2, OR4D2, OR4N2, OTUD5, P3H4, PAGR1, PAQR6,
PARL, PAX8, PCIF1, PCNT, PDCD5, PDCD6IP, PDS5A, PEX1, PEX11B, PEX6, PGBDF, PHF12, PI4KB, PIGH, PIGS, PIK3R1, PLAC9, PLEKHM1, PNISR, PNMA1, POLR3D, PPL, PRCC, PRDM10, PRDX2,
PRPF39, PRR7, PRRC2A, PSD4, PSENEN, PSMG1, PSPC1, PSTK, PTAR1, PTDSS1, PTK2, PXN, PYURF, RAB18, RABL2A, RAC3, RALGPS1, RCN2, RCOR2, RELA, REST, REV3L, RFC1, RGP1, RHOF,
RNF168, RPE65, RPL22L1, RRAGA, RSAD1, SAMD4B, SCAF11, SCG5, SCNM1, SCYL1, SDF2, SDF2L1, SDHAF1, SEC62, SELENOW, SERF2, SETD2, SETDB1, SGCA, SIGLEC11, SIGMAR1, SLC25A38, SLC25A5, SLC33A1, SLC35D2,
SLC39A10, SLC44A2, SLC4A1AP, SLC7A1, SLFNL1, SLIRP, SLX4, SMG8, SMIM7, SNAP29, SOS1, SOWAHC, SPAG4, SPIC, SPNS1, SPTSSA, SREBF1, SREK1, SRRM2, SSH2, SSR2, SSX5, STAG2, STAMBP, STK3,
STN1, STT3B, STX4, SUZ12, SVBP, SYNCRIP, TADA2A, TAF4, TAF6L, TAS2R46, TBC1D10C, TBC1D20, TCERG1, TEDC2, TEFM, THEM5, TLCD1, TLN1, TM9SF2, TMED9, TMEM127, TMEM167A, TMEM201, TMEM238, TMEM53,
TOR2A, TOX4, TPH2, TRAPPC13, TRIM61, TRIM9, TRIT1, TRNAU1AP, TSEN34, TSFM, TUBA1A, TWF1, TYRO3, UBE2G2, UBE2S, UBE2V1, UBIAD1, UBR5, UGCG, UNC50, UQCRQ, USE1, USP18, USP24, UXS1,
VOPP1, WDR54, WDR73, WDR83OS, WDTC1, WRN, XYLT2, YAP1, YIPF5, YPEL1, YPEL3, ZC3H13, ZC3HC1, ZFC3H1, ZFR, ZMYND8, ZNF253, ZNF486, ZNF580, ZNF593, ZNF658, ZNF91, ZNF98
